Organism: Homo sapiens
Source: miEAA, NPInter mature

microRNAs (53):
- hsa-miR-126-3p
- hsa-miR-23a-3p
- hsa-miR-29b-2-5p
- hsa-miR-34c-3p
- hsa-miR-433-3p
- hsa-miR-1827
- hsa-miR-19b-1-5p
- hsa-miR-93-3p
- hsa-miR-633
- hsa-miR-643
- hsa-miR-1253
- hsa-miR-454-3p
- hsa-miR-23b-3p
- hsa-miR-130a-3p
- hsa-miR-34b-3p
- hsa-miR-1283
- hsa-miR-449c-3p
- hsa-miR-29a-3p
- hsa-miR-182-3p
- hsa-miR-130b-3p
- hsa-miR-1912-3p
- hsa-miR-944
- hsa-miR-889-3p
- hsa-miR-205-3p
- hsa-miR-3074-3p
- hsa-miR-218-1-3p
- hsa-miR-4295
- hsa-miR-614
- hsa-miR-4264
- hsa-miR-1234-3p
- hsa-miR-29c-3p
- hsa-miR-31-3p
- hsa-miR-17-3p
- hsa-miR-527
- hsa-miR-374a-3p
- hsa-miR-653-5p
- hsa-miR-1911-3p
- hsa-miR-424-3p
- hsa-miR-379-3p
- hsa-miR-1305
- hsa-miR-6835-3p
- hsa-miR-940
- hsa-miR-301a-3p
- hsa-miR-518a-3p
- hsa-miR-512-3p
- hsa-miR-668-3p
- hsa-miR-2113
- hsa-miR-2115-3p
- hsa-miR-19a-3p
- hsa-miR-636
- hsa-miR-301b-3p
- hsa-miR-4327
- hsa-miR-192-3p

microRNA set: NCOA4
